Relations of Homo sapiens SLC25A27 in MSigDB transcription factor motif sets, through Pathway Commons

SLC25A27 has its expression controlled by ESR1; ESRRA; RORA.